microRNA set: inhibitory MHC class I receptor activity
Species: Homo sapiens
Database: miEAA, miRPathDB GO Molecular function mature

microRNAs (2):
- hsa-miR-1252-3p
- hsa-miR-335-3p
